Organism: Mus musculus (genes given as human orthologs)
Source: Harmonizome dataset ENCODE Transcription Factor Binding Site Profiles
Set type: transcription factor binding site profile
Association: gene-transcription factor binding site profile associations by binding of transcription factor near transcription start site of gene in cell line
Measurement: transcription factor DNA-binding by ChIP-seq

Genes (1764):
CBLC, RPS17, NR6A1, NDUFC1, CDKL4, PEX1, ABHD18, CAPN1, P2RY13, PKLR, LRRC73, ALDH16A1, BOLA2, DDX41, ZBTB33, HSBP1, DIAPH1, CSPP1, RILP, CRK, SECISBP2, GRK4, RAD51AP1, MIR18A, OCM,
ZBTB39, DNAJC27, MRPL45, IGFBP3, PTK2B, CLU, NIBAN3, DOK4, MTMR6, AP5B1, ARID3A, LRRC24, GFI1B, EIF2S1, DPYSL5, MIR718, CCDC186, SF3B2, CHPF, TRPM5, H3-3A, COX19, AGO2, DPP8, COX6A1,
KIFC2, RBM45, RBPJL, SPR, SCN3A, PPFIA3, GFM1, GRM8, LACTBL1, TGFA, ATP8B2, NKIRAS2, ANKRD46, LPCAT4, RASGEF1C, EEF2KMT, MLLT1, PUF60, CUL5, POLR2H, NEK6, ADAR, RIPOR3, MYOG, COMTD1,
TIMM22, MIR200C, C2orf42, TCP11, SPNS1, MYCL, POLR2C, AZI2, NT5C, MAPK14, ACRBP, GDF15, FRG1, DET1, SFXN3, SRP9, INPP5E, WNT7B, IRAK1, FERMT3, ADAMTSL5, SRCIN1, GIPC3, CACNB3, RRAGA,
MTRF1L, ZNF786, SLFN12, NOP56, MAPK9, SCAF8, TCAF2, CIAO3, PCDHB17P, FAM89B, CENPS, GOLGA2, SCARB2, UBR7, PIEZO1, EXOC8, CABP1, LATS1, DLX2, UBE2F, PSMG3, NRXN2, GPRC5B, ADAMTS8, SNX15,
CASP2, MAN2B2, SLC25A1, PHYKPL, NFKBIL1, RASGRP2, VPS26A, POLE2, QTRT2, RAB5IF, ETFDH, CUEDC2, TMEM260, NDUFV1, CBY1, TP53, RPGR, FASTKD5, PPP5C, PYCARD, UCKL1, PPP2CB, IRGC, LSMEM1, NOL9,
MED4, RPS19, FMOD, PEX10, GTF2H2, PGM3, CCDC97, ZMYND10, ARK2N, RAPGEF3, SUFU, SIRT7, GTSF1L, MCPH1, SDF2L1, ITGA8, ACTR1A, APOL2, TOMM40L, WDR18, TMEM191C, TMEM14A, RNF14, DNAJC11, DNM1,
ZC3H7A, SWI5, ALS2, ZZZ3, MRM1, PRND, GINS4, IGFBP4, MISO1, RBM28, PPIF, TMEM95, DTL, ACAA2, HASPIN, KIFC1, ENDOV, FNTB, NT5M, SLC36A1, APOBEC2, KCNG3, BCLAF3, RBM14, METTL21A,
RASD1, PRODH2, FOXA1, GPR107, ESPN, ANKRD17, MPP2, FAM133B, CSDC2, CCDC124, HROB, PCDHB3, AURKAIP1, TNFAIP3, KDELR1, NOTUM, NARF, DRC10, BLOC1S3, OLFML3, TUBB, H1-6, KLC2, ABTB2, BEST1,
CBFA2T3, RWDD2A, CROCC, PTMA, PRSS57, STOML1, ATP5MC2, SLC25A45, KCNK4, EXOG, MAPK1IP1L, OR51M1, NME1, KCTD11, ABHD8, ZNF398, FAM32A, METTL2A, STAT6, IL6, MICAL3, TIMCC, SEC14L1, KIF1B, AIPL1,
MIR145, ART4, PTTG1, DENR, JAGN1, PRRC2A, SLC12A3, PDRG1, PRPSAP1, TELO2, MRPS2, BBS10, DHFR, DPH7, TPR, SACK1H, TANGO2, EIF3G, DENND2B, RRP1, TENT5B, ZC3H14, CEP76, CYTH4, STK11,
GALT, KPNA6, SLC30A5, SLC9A1, TOX4, ADRM1, RPP30, HSPB9, DUSP16, PATZ1, CPSF7, CDC16, PKN3, MTHFSD, WBP2, KDM7A, INKA1, CCDC83, ARTN, FAM187B, CCNY, HSD3B7, GMFG, FBL, ZNG1A,
FNDC8, TGFB1I1, STRA8, NDUFV2, DTWD2, DUS3L, NDUFAF4, KLF1, PDS5B, HAPLN2, TMEM232, NCBP3, MIR92B, FAM3C, UPK1A, GYS1, SYPL1, UQCRC1, DOP1A, SUMO3, TGFB3, SPAG1, ALDH5A1, CABIN1, RAB2B,
MTERF1, SLX1B, ATP5ME, MATN4, NT5C1A, TRIM6-TRIM34, LTBP4, UBOX5, SERPINB1, ACBD4, RMND5B, RAB13, ANKLE1, ARHGAP39, SAMD1, CHADL, ITGA10, GNG10, EIF3F, TBC1D7, DDX47, CERCAM, H3-3B, RAB27A, PCDHB6,
ASB4, NPM3, COL14A1, ATG101, NOL4L, KMT2B, WNK1, ENTPD6, DGCR6, SEC14L5, MIR375, BAZ2A, GNL3L, RAPGEF1, TCAM1P, SNCG, IRAK2, AKAP14, POLE, RPL10A, PSMC3IP, MAPKBP1, RNF8, NXPH1, PINLYP,
TEX261, RPS5, B3GNT9, SNHG7, MIR19A, MRGBP, YBX2, LSM4, CYP1A1, GTPBP10, MSRA, DHX34, MEAK7, TRIB3, FAF2, C2CD4B, LAMC1, KAZALD1, IRF9, ERCC1, PHRF1, TSPOAP1, TMED2, PIH1D1, LIF,
USP22, KLHDC9, PINK1, GAS2L1, DHX37, SORCS2, DECR2, NGFR, GAA, RDH13, NOC3L, PTPN7, TSTD3P, RXFP3, PIP5K1C, OCEL1, RPL38, EIF2B4, NAGPA, EPHB6, PTPRU, SLC5A5, MAPK3, NLRX1, CNEP1R1,
MS4A10, B4GALNT1, SLC2A4, CHP1, CD55, ELAPOR1, WWOX, AADAT, NYAP1, DUSP3, ARF5, USP2, PPP3R1, LRRK1, CCDC102A, GEMIN4, CTC1, PPOX, CIPC, KHK, RRBP1, MIEN1, ATMIN, PSORS1C2, EPHA1,
TBX6, RFC5, PRMT9, HSH2D, TMCC2, GPR108, APOBEC3B, PSMD6, NFX1, CFAP77, CCT6B, UNC45A, GNMT, CENPC, TOR1AIP1, POLD1, MEAF6, COL13A1, WIF1, PCP4, NSFL1C, MSANTD1, MRPL16, GOLGB1, KCTD18,
RHBDF2, SUOX, TKFC, PCDHGB6, CLPB, NME8, VPS18, CACYBP, TRAF7, FBXO34, ARRDC2, KRTCAP2, TYW3, CENATAC, VIM, SCRN2, ARL2, MIR338, FAM131B, C1R, H4C3, SOCS1, KCNA7, S100A14, CDC73,
SLC4A9, MAN2B1, MLST8, MIR143, TTC19, MARCHF9, PLEKHB1, CCDC137, GBP3, STK4, FAM161A, SERPINB6, YKT6, PIGC, CDH10, TDRD12, UBE3D, ITGA4, PLXDC1, CXCR1, MIR20A, ADCK5, SMIM5, TEX22, RALGDS,
PCBP2, TRAM1, CHEK2, SNHG12, ALG10B, STRA13, PLBD2, MUC1, FEM1A, SCGB1C1, GGT7, H2BC13, DEF8, OVCA2, COXFA4L2, TCERG1, BLVRB, RNF41, DDO, INTS1, PPP6R2, CDC123, NUDT17, CREBL2, FBXL22,
REPS1, LTB4R2, SPART, MTHFD2, RNPEPL1, SUDS3, TOP1MT, MIR425, ZNF251, XTBD1, FAM227A, NHP2, UBR3, N4BP2L2, HCRT, DYNLT2, PTPRE, SLC25A38, SAP25, NWD1, LYL1, HNRNPUL1, TOR1AIP2, BBS1, SLC33A2,
CDK2AP2, PLCH2, CRH, GUCY1B2, SIK2, POM121, NIFK, INHBE, EFNA1, RAE1, POLD2, GTF3C6, DNMT3L, CDC25B, PIP5KL1, MAFA, OMA1, ADNP, NFKB2, RNF215, WDR37, MTFP1, TP53RK, AP1M2, APMAP,
PRPF18, CIMIP5, BCAS2, MYO1A, TPH2, PPM1J, RIMBP3, HSD17B6, VKORC1, GORASP2, SACK1E, RASL10A, ZNF335, SPATA20, SEC24C, GIMAP8, RUBCNL, PLEKHG5, POLR2F, SPRTN, KLHL17, CFAP97D1, MTMR9, ISLR2, TOMM40,
ATP6V1G2, VAMP5, AOX1, PPP1R13L, CLEC4G, UTP25, C16orf46, KLHDC3, ALDH8A1, MIR615, EXOSC6, PCDHB4, LRRN3, BCL6B, PDCD2L, SMIM12, RBM48, SLC17A7, DUOXA1, SDHAF2, FLACC1, CCDC71L, KBTBD13, NUP133, MIR24-2,
ORAI1, RIPK1, ZDHHC18, CPSF1, TMED4, ALKBH2, KPTN, BTNL10P, EID2B, ZFTA, PTPRF, TCEA2, FBXO33, WFIKKN1, XYLB, CYP2W1, COX15, PTPRVP, ZNF3, MC1R, GOSR1, TANGO6, UCK1, LAMA5, CNNM4,
BLTP2, APLF, RPS3A, TJP3, ZNF593, MRPL9, IRAK3, TGM2, HS1BP3, C2orf68, HPS1, GRINA, ELP6, MORN3, RCC1, KLC3, ATOSB, NXPE4, ECT2L, BYSL, SCAI, DDX18, DDX20, C8orf82, MXD3,
CEP120, FAM178B, PEAR1, CEP164, AP4E1, GADD45G, FBXL15, SSH2, COIL, HSPB6, OAT, SMOC1, TBC1D9B, POLR2I, METTL25, TCHP, ASGR1, DENND4B, NPC1, CHMP7, ELN, ITGB6, ERLIN2, ITLN1, SLCO2B1,
RAC3, KIFAP3, GNG8, SNORD1C, SACK1D, RFC3, SLC48A1, ADK, PPP4R3B, ZBTB34, EHD2, GPS2, GPRASP2, HJURP, PENK, ZC2HC1C, MIR484, CHD1L, NHEJ1, CD300LG, LMTK2, MYO7A, LRRC59, PPDPF, TMEM62,
CELF1, CEMIP2, ETS2, C1QBP, ZNF638, MTRES1, MIR3065, PCSK7, FUCA1, RASAL1, GRIK5, ALKBH4, SNORD110, DNAJC12, MTFMT, SLC52A2, NPR2, ERCC5, SAA3P, ZNF385A, SH3GLB1, APBA1, H2AC13, RELT, GZF1,
SPAG7, RBM17, REX1BD, GCC1, PDZD9, VAV2, TTYH1, PIM1, BCL7A, NIPBL, TTC5, EXOSC8, ODR4, TESK1, EGR1, TSHR, ALKBH7, TSC1, KIDINS220, BLOC1S4, POLR3A, LSR, PIGO, TSSK6, PPM1F,
SMARCD1, MYO3B, MTF1, SAAL1, PHLPP1, CARS2, LOC100505767, TMEM143, LYZL6, KLK3, SYNGR2, TIPE2, TSPAN1, BBC3, RSPH6A, CCIN, BPI, NEK8, PITPNM1, BPTF, CCDC191, RRH, HMG20B, NRP2, GBGT1,
B3GAT2, PPP1R14A, SERPINB9, IFT38, TLCD1, TFEB, ERMP1, FANCC, ADSS1, HOXC5, RPP14, TMEM92, SLC1A4, SLC12A9, TMEM201, NECAP1, DPF3, MIR3960, FBXO7, TIMM21, NEK5, ICAM4, COASY, SNORA17B, TRMO,
GLOD5, CLCN2, TBC1D21, NABP2, EFNB1, RASSF5, CDIPT, SLC35B1, DNASE1L2, MFSD8, BID, EFNB2, ABCC5, PLCL1, MIR141, EFNA4, TRIP6, CDC42EP2, SIK3, SLC16A14, SOCS2, SNORD93, DYNLT5, APOB, MCM5,
NLE1, NUDT8, NDRG3, TPGS1, BDH2, PIERCE1, RNF145, IQGAP2, MARF1, LRRC15, SLC10A4, CLCN4, NECTIN2, CDH24, B3GLCT, TMEM106C, SNORD83B, LSM11, FAM174C, CCDC177, TENT5A, NEMP2, TRAF5, CPZ, RPS14,
LMO1, GRK2, ARL5C, ING5, TESK2, RUFY4, LMBRD1, DHRS4, CRYZ, ESR2, THUMPD2, MRPS14, AJM1, MYRF, KLHL11, CYBRD1, ARHGDIA, MIR449B, P2RY6, DVL2, TFAP4, GVINP1, EMILIN2, DAPK2, PRKAB1,
RPL7L1, NMUR1, OCSTAMP, SNX33, B3GNT8, RASA4, CNTNAP1, SYNGR4, OR6S1, M1AP, DNAJB9, HEXIM1, COL1A1, MSRB1, CDK9, AARS2, ATP5MJ, PPFIA4, ELF3, CENPB, KDM3B, WNT7A, SEMA4C, TOR2A, CDK5RAP1,
OR2F2, DCTN1, PAGR1, CBL, WRAP53, NHERF4, NECAP2, DIPK1A, SMPD4, SOST, POP7, CCP110, ZNF444, ZBTB45, UBE4A, GOT2, WSB2, LTBP2, FDXACB1, MPC1, NOPCHAP1, HIF1AN, IFT46, DRC2, CCNC,
RARS1, ZNF764, TCTN1, IDUA, PPY, LYRM9, ZNF830, ABLIM3, ADSL, CIDEB, SWAP70, ABCA3, PCED1A, RRP9, TM4SF5, RBPMS, SCD5, TNNT3, BCL2L1, CHCT1, SGF29, RHOF, SLX9, PIGY, ASB6,
CLN5, TMEM11, C1RL, LARP1B, NDUFA6, ARRDC3, FGF19, C11orf86, SH3GL1, CATSPERZ, RYR1, SNORD32A, FFAR1, DNAH1, SARS2, KIF23, SYCE2, TIMELESS, PALM, MFAP1, RBAK, EXT2, AP5S1, METTL17, OGFOD2,
BUD13, METTL13, PDXP, DRC12, PSMD1, EPPIN, MRPL34, DTYMK, ARMC7, SCO2, IRF5, RHBDD2, C22orf23, TRIM31, SF3A3, PNP, ABCC10, DNPEP, RPL13A, PLRG1, TAMM41, PLCB3, YJU2, SH2D4B, RAI1,
THAP11, COPS5, LRIG2, MTHFS, GLYCTK, TSLIG3B, MIR129-1, RNASEL, MIDN, PARP9, NEUROG2, MRPL53, TRIM46, PITPNC1, KIAA1191, CDK18, MRPS33, NUS1, RDH11, HOXC10, PPA2, POLR1F, ACCSL, SLC39A13, TSFM,
TAPBP, MEA1, CIZ1, CELF5, ARL8B, S100A7A, EMP3, RFWD3, PCDHGA11, RWDD2B, FAAP20, POLR2J, PLEKHO2, CDK6, SNORA17A, MEMO1, USF2, GYPA, PLCD3, MAPKAPK3, NIT2, UQCRH, SH3BP5, HDAC1, GET1,
RTCA, KATNBL1, PEX5, SCARNA17, SNAPC5, ATXN1, TLR1, DLK2, PARP3, PSMC4, ATAD2B, CCDC110, TWSG1, CUTC, WDR41, HES2, WDR70, MAZ, TMEM163, CNNM3, PSMG2, PGA5, SMIM8, MPND, NCKIPSD,
RAB37, SPRYD4, TMEM278, UPF3A, JUN, ZNF639, ARHGEF39, GLIPR2, MLF2, GOT1L1, R3HCC1, PCDHGB7, CCDC73, NOP14, ASL, TK1, ARRDC1, ABHD14B, FKTN, SLC6A4, RASL11A, ANKRD2, MIR148B, LPCAT3, RTN4RL1,
ADGRF3, LGI4, NAPRT, SNORD52, VAT1, BICDL2, SAMD4B, SMC3, CNIH1, PPM1G, B4GALT7, TAF1C, ARMC5, CTSO, NONO, HIRA, SNORD37, HIF3A, PROM2, TNS1, DAZAP2, UTP6, SELENOI, CYP1B1, DUSP1,
ISCU, MELTF, MAN2C1, ITPK1, RGS3, CFAP276, SLCO5A1, DHX9, GNPDA1, MIF4GD, INTS7, DCTPP1, CACNA1S, KLF16, CASKIN2, ARHGAP9, ZSWIM7, MEGF8, NDUFAF3, SLC52A3, VMO1, FMC1, TCTN3, MADCAM1, NDUFAB1,
ANKRD39, PLXNA2, FIMP1, ARPC5, NPFF, NBN, PEX26, NPR1, ACYP1, TM2D2, IZUMO2, CNNM2, NOMO1, VEGFA, ELOB, RNF214, AVL9, TREX1, BOLA3, RRM2, CDC34, CORO1C, GAS1, AOC2, ATOH8,
LRP4, NAT8, ALDH18A1, PCNT, SBF1, TM7SF2, TPRG1L, BNIP2, DBNL, CIBAR2, CRBN, ELF4, PLK4, BUB1, JRK, SLC43A2, TRAPPC5, CNN2, BCL2, HYCC1, CDC14A, GRK5, LIMD2, TECR, CCDC88C,
AFMID, PXN, MIR449A, IAH1, MED23, BHLHE40, ALDH7A1, PTS, BECN1, CRISP2, WDR38, SMAP2, EHBP1L1, USP39, NTN5, RUVBL2, TRAPPC3L, RFX7, TAS1R1, KLHDC10, MTHFD1L, UPK2, COMMD1, FES, RTN4,
DNAJB2, ABHD14A, ZMYM2, GPR157, MIR191, POLM, DTD1, MYH11, TSEN54, ARRB2, B9D1, ATP6V0E2, C1orf35, RBP7, AIRE, PAPSS2, ALG5, DALRD3, CFAP68, AP1M1, SUPT16H, NOP9, WDFY2, AHCYL1, RSF1,
AKAP8L, RND2, DSCR8, TONSL, RPP25L, ERBB3, ERMARD, STAG1, DGKZ, TMTC2, NUDT1, MXD1, C4orf46, ZPBP, MIR17, CD7, CCNA2, NUDT5, COG1, ERAP1, SNRPE, GCLC, ERH, PTGR1, CCR4,
SLC6A8, CD276, RPP21, TRIP10, LSM2, MRPS17, TTLL6, TRIM69, TYRO3, NDUFS2, PRCP, OXLD1, MTX1, NOL11, ARPC3, ABR, POP5, URAD, DHRS13, EEIG2, NOP10, HM13, REV1, SNORA16A, AMN,
TEX264, FKBP2, RBM4B, COPG1, SNX19, MRPL40, HDDC3, PSMB4, GDF5, COPS7A, DNAJB5, SOX6, MED13, GIGYF1, FOXD2, CEP70, FAM220A, ALOX12P2, GLIPR1L1, SAMD10, PLPP5, NCEH1, TAFA2, NIPSNAP2, CSTL1,
TMC8, UBE2Q1, EDN1, COL9A2, H6PD, EPHB1, VIPAS39, C19orf12, ESS2, TMEM170A, HBQ1, GLI1, POLA2, UCHL3, DOP1B, CSF3, PCDHB8, ASIC5, HOOK2, PDLIM7, AANAT, ZNF219, KDM1A, FNDC9, MUS81,
BMS1, SNORA44, NAE1, STIM1, TMEM50A, RABGGTA, RBIS, SIX5, POMK, SNORA61, TEKT4, PDZD7, CPT1A, PRMT3, CIROZ, MSH4, GUCA1B, GATA3, PIGV, RINT1, MRPL38, MSH3, COX14, PAFAH2, AP1B1,
BTBD18, RNF43, CCR10, TRAPPC3, ACHE, HSCB, RPL11, RNF126, PSTK, MFSD2B, YLPM1, MMP17, ECHDC1, ACTR1B, FERRY3, VPS4A, EDRF1, MIR449C, LRRC66, ERFE, ACSS2, CYP21A2, RHOT1, H4C11, BAZ1B,
RAD51D, ANKRD13B, RAB12, PDS5A, ADPRHL1, VPS35L, ANGPTL6, METTL5, NOB1, INTS15, PMPCB, SCARNA2, COX17, ABCA1, INTS14, ILF3, ATXN2L, KLHL22, FLT3LG, YDJC, CNIH4, MRPL11, SMCO1, CFAP210, CTXN1,
SLC9A4, SNORD99, PPP2R2D, FBXL6, DDX46, PTGDR2, TMEM270, SLC39A9, CCDC59, DHX8, POU2F2, NME6, THBS3, AQR, COQ8B, DENND6B, WFDC9, RPL36, CEP85, LGR6, TAP2, TPRKB, ATP6V1D, DACT3, AGFG1,
GRN, GCSAM, PPARD, CLDN20, RIN1, GJC2, RNF216, PDK2, ATG9B, GNAT1, DYNC1LI2, CHRM1, RPL5, DHX58, EXD1, API5, RCOR2, NDUFA12, KIF20B, ADPRS, SDAD1, ESCO1, PCDHGB3, EIF2AK1, TSEN2,
PRDX1, TMPO, SCARA5, GIMAP3P, SNRPD1, MAGIX, CHD9, PARL, NEMP1, SCAP, APOA1, TMEM167B, RCOR1, SNX17, PYCR3, GABPB2, PINX1, ABT1, TPD52L2, MRPS12, IDNK, TMPRSS9, TLR6, ABCA2, SLC41A3,
LRRC3C, CTHRC1, FBXO43, USH1G, UBA2, GGA1, SLITRK5, ZNF560, DTX3L, GPAA1, YIF1A, CRB3, SLC26A6, HSD17B14, ITIH1, ZNF761, CASTOR1, ALMS1, WDR76, PIGZ, FIG4, TEDC1, SLC35E4, YTHDF2, HECTD1,
QTRT1, MIR2861, EMC8, RMC1, LRRC71, SOCS3, KRTAP10-7, AAMDC, UTP3, C1orf52, MED20, PHYH, MC5R, FANCA, VARS2, STXBP3, TBCC, PMM1, PFDN5, ZC2HC1A, C6orf89, RFFL, DUSP23, MIPEP, NCMAP,
FADD, AKT1, ADAM9, TMTC4, OTOS, SPC24, FAM167B, BAK1, PLIN3, NR1H3, ZNRF1, GON7, IL9R, PKM, MIR27A, AAAS, KCNK13, SYT8, TRRAP, EEF2, RPL36A, PEX7, DDIAS, TMOD4, LRRC45,
M6PR, CDC42BPG, MAP3K3, UBE2L6, CPLANE2, PAIP2, VPS16, CRLS1, ASIC1, SLC25A23, PXMP2, TAAR9, RPL26, OTUD3, FBXO42, RPS29, RAB32, ASB16, RAMAC, RSAD1, DHX16, FOXS1, C1QA, SLC7A7, EID2,
REXO1, CSK, AGO1, ASCL5, NEU1, PRSS56, MED11, GALP, BAMBI, SEC31B, NUTF2, MARS1, NEFH, RPL18A, DHRS1, MATCAP1, RPS4X, TTC9B, MICAL2, RPLP0, IFIT2, CSHL1, GNAI3, FPGS, PLEKHG2,
COQ2, NEK7, SLC30A1, GNG7, FITM2, ZFTRAF1, ECRG4, AHSA1, DIP2B, PLEC, SENP3, GASK1B, ABCB8, CWF19L2, AMZ2, C16orf90, NAA20, PABPC4, HGFAC, GADD45B, LTB, ZMYM5, EGR2, KLHL24, ANKRD13D,
CDK5RAP3, SLC35B2, FBP2, AP3M1, MRPS23, AMH, MAPT, LETMD1, CDKAL1, BTG1, ERCC4, SPMAP1, ISCA1, RMP64, TMEM141, RHOC, GDA, ATXN7L1, ZNF821, VPS36, RPL27, SYNGR1, PSMC6, GNPTAB, MYO1H,
NES, DIP2A, TRPV2, FUT7, DUSP12, PNISR, NSMCE4A, COG2, MATCAP2, NPDC1, CTDSP1, TBCB, CORO2A, PPRC1, RNF135, SPSB2, HDAC10, NDUFA13, BRK1, AMIGO3, NDUFB10, TSPYL1, PRPH, CAMTA2, PGGHG,
MRM2, TMEM87B, PHOSPHO2, CCDC126, SLC25A5, SLC25A35, ABCC8, STUM, MRPL17, SLC25A37, TAGLN, LRRC41, RAB3IP, TRPC4AP

Gene set: CTCF_G1E_mm9_2
